# Congenital disorder of glycosylation type 1q

Organism: Homo sapiens
Source: DisGeNET, all sources
Class: Disease or Syndrome

Score 0.3 or more (8):
SRD5A3, MPI, PMM2, MOGS, DPM1, MPDU1, SLC35A1, DOLK

Score 0.1 to 0.3 (1):
- SRD5A3-AS1 (SRD5A3 antisense RNA 1)

UMLS: C4317224
